Organism: Mus musculus
Source: Enrichr library MGI Mammalian Phenotype 2017
Set type: genes associated with a phenotype

Genes (61):
- Als2 (alsin Rho guanine nucleotide exchange factor)
- Atp1a2 (ATPase, Na+/K+ transporting, alpha 2 polypeptide)
- Cacna1a (calcium channel, voltage-dependent, P/Q type, alpha 1A subunit)
- Cacna1d (calcium channel, voltage-dependent, L type, alpha 1D subunit)
- Cacna1g (calcium channel, voltage-dependent, T type, alpha 1G subunit)
- Cd86 (CD86 antigen)
- Chrna3 (cholinergic receptor, nicotinic, alpha polypeptide 3)
- Cngb1 (cyclic nucleotide gated channel beta 1)
- Cntnap1 (contactin associated protein-like 1)
- Fgd4 (FYVE, RhoGEF and PH domain containing 4)
- Fig4 (FIG4 phosphoinositide 5-phosphatase)
- Gabbr1 (gamma-aminobutyric acid type B receptor subunit 1)
- Gabrb3 (GABRB3, gamma-aminobutyric acid type A receptor subunit beta 3)
- Gdap1 (ganglioside-induced differentiation-associated-protein 1)
- Gjd2 (gap junction protein, delta 2)
- Gria4 (glutamate receptor, ionotropic, AMPA4 (alpha 4))
- Grid2 (glutamate receptor, ionotropic, delta 2)
- Hcn1 (hyperpolarization activated cyclic nucleotide gated potassium channel 1)
- Hcn2 (hyperpolarization-activated, cyclic nucleotide-gated K+ 2)
- Hcn3 (hyperpolarization-activated, cyclic nucleotide-gated K+ 3)
- Hspg2 (perlecan (heparan sulfate proteoglycan 2))
- Il6st (interleukin 6 signal transducer)
- Kcna1 (potassium voltage-gated channel, shaker-related subfamily, member 1)
- Kcna2 (potassium voltage-gated channel, shaker-related subfamily, member 2)
- Kcnab1 (potassium voltage-gated channel, shaker-related subfamily, beta member 1)
- Kcnc2 (potassium voltage gated channel, Shaw-related subfamily, member 2)
- Kcne3 (potassium voltage-gated channel, Isk-related subfamily, gene 3)
- Kcnj11 (potassium inwardly rectifying channel, subfamily J, member 11)
- Kcnk3 (potassium channel, subfamily K, member 3)
- Kcnk9 (potassium channel, subfamily K, member 9)
- Kcnma1 (potassium large conductance calcium-activated channel, subfamily M, alpha member 1)
- Kcnmb4 (potassium large conductance calcium-activated channel, subfamily M, beta member 4)
- Kcnn2 (potassium intermediate/small conductance calcium-activated channel, subfamily N, member 2)
- Kcnn3 (potassium intermediate/small conductance calcium-activated channel, subfamily N, member 3)
- Kctd12 (potassium channel tetramerisation domain containing 12)
- Kit (Kit proto-oncogene receptor tyrosine kinase)
- Lpin1 (lipin 1)
- Lrrk2 (leucine-rich repeat kinase 2)
- Mecp2 (methyl CpG binding protein 2)
- Nefm (neurofilament, medium polypeptide)
- Nf2 (neurofibromin 2)
- Park7 (Parkinson disease (autosomal recessive, early onset) 7)
- Pax8 (paired box 8)
- Pdc (phosducin)
- Pde10a (phosphodiesterase 10A)
- Phyh (phytanoyl-CoA hydroxylase)
- Mbp (myelin basic protein)
- Prx (periaxin)
- Pmp22 (peripheral myelin protein 22)
- Rgs14 (regulator of G-protein signaling 14)
- S1pr2 (sphingosine-1-phosphate receptor 2)
- Sbf2 (SET binding factor 2)
- Scn10a (sodium channel, voltage-gated, type X, alpha)
- Scn11a (sodium channel, voltage-gated, type XI, alpha)
- Scn1a (sodium channel, voltage-gated, type I, alpha)
- Scn1b (sodium channel, voltage-gated, type I, beta)
- Scn9a (sodium channel, voltage-gated, type IX, alpha)
- Slc12a5 (solute carrier family 12, member 5)
- Slc6a3 (solute carrier family 6 (neurotransmitter transporter, dopamine), member 3)
- Slc6a4 (solute carrier family 6 (neurotransmitter transporter, serotonin), member 4)
- Trpv1 (transient receptor potential cation channel, subfamily V, member 1)

Gene list: MP:0005402 abnormal action potential
